# idiopathic

Organism: Homo sapiens
Source: Harmonizome dataset GeneRIF Biological Term Annotations
Set type: biological term
Association: gene-biological term associations from literature-supported statements describing functions of genes
Measurement: association by literature curation

Genes (663):
GPX1, GABRA1, TRA, FGF9, CMIP, SPO11, MBL2, HABP2, PLAU, NPPA, DEL15Q13.3, EPPIN, FCGR2A, FCGR2C, FOXA2, POU5F1, DKK1, MORC3, NR4A1, HCRT, CYP11B1, CCR5, NR1H4, CYP11A1, TRPC6,
TNFRSF10A, GNRH1, TNFSF13, ITGA2, HCN1, HCN4, F5, KLRK1, HLA-DQA1, MAOA, SLC2A1, VIP, TP63, CD72, CYP19A1, SERPINB4, HOXD10, ACTN3, PTPN6, HLX, HLA-DRB4, ITGB3, PON1, SLC25A13, TNF,
MIR196A2, CHD7, SOST, IL18, IL33R, PGR, ESR1, PTGS2, YY1, IL1RN, KCNQ2, F13A1, CSF2, NAMPT, FBN1, FGF23, CDKN1A, GHRL, AKT1, JAK2, GPI, SPP1, CCL11, SNAP25, CHRNA4,
AGT, KCNA5, HOXA10, VEGFA, ELN, AGTR1, HLA-G, CXCR6, TYK2, CXCL10, IL1B, RAB27A, EPHX2, NOD2, NCF1, FCGR3B, CD4, NCF2, GSTM1, FGFR1, VCAM1, VTCN1, MIF, MIR21, NOS2,
MS4A1, HTR1B, IL1A, BMP4, CD34, TNFRSF11B, TNFAIP3, FZD1, NFKB1, FCGR2B, TTN, POLG, GSTT1, SFTPC, LCT, VAMP2, MMP2, VDAC2, IL13RA2, B2M, GALT, GHR, IL33, HOXD13, IL21,
SOD2, POSTN, LAPTM4B, EGR1, TNC, PTH, ANXA1, LRP5, B3GAT1, SHH, PROZ, EDNRB, MTNR1B, GRM4, BECN1, ABCB11, NAA25, SULF2, P3H4, CCN2, ALDH2, WIPF3, CXCR4, SPINK1, MUC5AC,
NPHS2, TNFSF10, SPR, TNFRSF1A, KCNK3, MMP7, IL6ST, CEP20, IL17A, HSPA2, CYP1A1, TACR3, PSMD14, PRM2, CD1C, PIWIL2, ICAM1, FKBP5, ELMOD2, TIMP1, FRMD7, CRLF1, TH, ERCC1, SFTPA1,
TYMS, SIRT6, IL13, DMPK, COL18A1, TLR9, FGB, HTR1A, TRH, DAZ1, CDKN2A, AXL, CD14, IL11, OR1D2, CYP11B2, SHOX, RYR2, MMP9, PIWIL1, KISS1R, PIN1, STAT4, ROCK2, DPP6,
DIAPH1, HLA-B, MYH9, HSPA5, CXCL5, ZFPM1, PRSS1, CAV1, ATP2A3, TERC, FGF2, EIF4G1, TSPYL1, TGFB1, PROK2, INPPL1, SEPTIN4, PTEN, AAAS, CST3, GPER1, CD44, CDK6, SLC22A12, FOXO3,
AMBP, HSD3B2, MT-TI, FHL1, TGFBR1, GLI3, ITLN1, DHFR, CCR4, ERCC2, SCN9A, SLC6A3, ERAP1, ITK, DLX3, PRSS2, GZMB, TAP1, LTA, ENG, LDHB, CXCL13, SH2B3, IL18BP, CHRM3,
CD320, SOD1, PRF1, RETN, ZBTB38, CCND1, ADGRG6, PTPN22, IL18RAP, MMP13, NPR2, GABRG2, WT1, CR1, PTGS1, BDKRB2, ABCB1, CACNA1H, SFTPD, SCN3B, MATN3, EPHX1, LACC1, COL1A1, MT-ND5,
CYP3A5, TMBIM6, HLA-DQB1, HBB, WNT7B, EPAS1, NQO2, CYP17A1, CTRC, HLA-DRB1, IL23R, SCN1A, KISS1, LDHA, MUC5B, MAPT, DEL15Q11.2, H19, CXCL16, HIPK2, DNMT3AP1, ATP2A2, SRD5A2, IL13RA1, MEST,
FAS, RELA, TNFSF11, ADRB2, ANOS1, CD163, TGFB2, PDLIM3, IL6, TNFSF13B, BMPR1B, CLDN3, CYP1B1, RHOA, CALM1, GCH1, FLNA, LOXL1, CD36, MT-ATP6, ENTPD1, CTNNB1, TNFSF4, CPB2, BRD2,
METAP2, CFLAR, DDAH1, TREM1, PECAM1, CCL3, IL4, MIR210, NR0B1, CCL21, SLC6A4, KCNQ3, FIP1L1, CD247, SRD5A1, FHIT, SYT11, MTNR1A, SERPINA12, NBEA, FLG, MMP14, TLR3, AZF1, LOX,
SOD3, HOXD12, FKBP6, ADAM33, CLDN5, CDH11, HMGB1, GAD2, XRCC1, TIMP3, LEP, BMPR2, IGFALS, FOXP3, H2AX, GJA5, EDNRA, MYOZ2, HLA-E, NPAP1, CLOCK, ELANE, CR2, KCNMB3, MYOZ1,
ACTB, PRDM9, NLRP3, SNCA, ADRB1, SH3GL1, SPARC, KLF5, HFE, CCL5, PTX3, ACADVL, CXCL8, LIF, TP53, FASLG, SCN5A, IFNG, RCN2, ADAMTS13, CD80, CD86, VIPR1, SCN10A, CASR,
FCER1A, CLEC16A, MPO, USP26, RORA, ACVRL1, KCNQ1, MICA, GATA2, IGF2, NPPC, IL2RA, TSSK2, HSPB7, IL17RC, DLK1, RBMY1A1, ACAN, AQP5, CCR7, ITGA2B, AHCY, DKK4, VPS35, S100A12,
CSRP1, VCP, CXCR3, SCN2A, TLR4, MMP8, INS, CMA1, IRF5, XPC, XDH, APOE, WNT5A, ELOVL6, IGF1R, S100A9, SERPING1, HLA-C, CHL1, C4A, PROKR2, CYP24A1, MMP3, MUC1, CSF3R,
TRAF1, SERPINE1, RORC, NSMF, AQP4, IGHE, UCHL1, HBA1, SLC26A2, SELP, PTPN11, F11, ENO1, CTLA4, TPO, MIR96, NFKBIL1, RAG1, NQO1, MTR, DCN, GRIN2A, HS6ST1, MMP1, CACNA1G,
PTPN1, MIR26A1, ATP2B4, SEMA5A, NTF3, HRC, IL23A, LOXL4, COMP, PTPN2, PARK7, PEPD, GH1, AQP1, TNNI3, USP9Y, TGFBR3, NPPB, AOC3, IL10, IGF1, NR4A2, PDGFRB, CYP1A2, SYK,
PINK1, MATN1, FGF7, LBX1, MIR499A, STAT3, SMARCAL1, BAX, TNFRSF1B, ACTN4, TNFRSF4, FAF1, DEK, DNMT3B, ACP5, LCN2, SLC34A1, ZNF467, FMR1, SRY, ABCB4, HSD11B1, MPL, CFTR, COL9A1,
IL12A, HIF1A, FSHR, SOCS2, ANGPT1, SYNPO, KIR2DS4, S100A8, IL12B, ALOX5, HP, EDN1, C3, NSD1, HOXA11, GAS6, TNNT2, SLC19A1, NRXN1, CASP3, NOX4, THBD, LTF, PROP1, CIITA,
HSP90AA1, PROCR, TNFRSF11A, PLN, COL2A1, CHRFAM7A, CHIT1, ANGPT2, C5, F2, H2BW1, L1TD1, TCN2, RETNLB, TIMP2, HMOX1, LCLAT1, F2RL2, TEKT4, IGFBP5, WDR11, FCGR3A, STX1A, CD274, SERPINA3,
TPMT, TLR2, PLAGL1, LEPR, CCL18, CACNA1A, GC, PRKN, NAT2, ATP8B1, PPARG, AGER, NLRP2, CD28, UGT1A1, IGFBP3, TPH1, NGF, IL7R, AANAT, DRD4, SLC20A2, MEG3, GATA6, DNMT3A,
UNC13D, THPO, CLDN4, SOCS1, GIP, RUNX2, BRCA2, LRRK2, KIT, CLCN2, FLT4, HLA-DPB1, HOGA1, MTRR, CFH, KDR, CRP, HLA-A, PYGO2, ACE, GNRHR, VDR, THSD7A, AHR, PRG2,
ST8SIA4, ENPP1, PIK3CG, ATM, ESR2, TG, NOS3, TAP2, RBFOX1, ADIPOQ, NPY1R, GJB2, LOXL2, NR3C1, MYCL, CCL2, NR5A1, PSMB8, APP, LOXL3, SHBG, XIAP, FST, PLA2R1, DAZ2,
TNFRSF10B, SOCS3, CCN4, YBX2, CATSPER1, MTHFR, AR, PROKR1, CYP2D6, ING2, CAT, TERT, GPR50
